Spasticity mental retardation
Homo sapiens, Enrichr library Rare Diseases GeneRIF Gene Lists

Set type: genes associated with a disease
Resource: https://www.ncbi.nlm.nih.gov/gene/about-generif

Genes (60):
AFG2A, AIFM1, ALDH3A2, ANO10, AP4S1, ARX, ATP6AP2, ATRN, BRAT1, CAPN1, CDKL5, CTNNB1, CYP27A1, CYP2U1, DDHD2, DEAF1, ELOVL4, ERCC2, EXOSC3, FA2H, FAR1, FGFR1, GBA2, HPRT1, HUWE1,
KIF1A, KRT1, KRT10, KRT2, KY, L1CAM, LONP1, MECP2, MED17, MED23, MFSD2A, NKX6-2, NR2F1, NSDHL, PDHA1, PDHX, PGAP1, PHGDH, POLR3A, POLR3B, RAB3GAP1, RARB, SACS, SERAC1, SLC16A2,
SLC1A4, SLC2A1, SPART, SPG11, SPG7, SUOX, TECPR2, UBA5, UFM1, ZC4H2
